Organism: Homo sapiens
Source: Human Phenotype Ontology gene annotations

Genes with this phenotype in their diseases (2):
- CCN6 (cellular communication network factor 6): Progressive pseudorheumatoid dysplasia (ORPHA:1159, occasional); progressive pseudorheumatoid arthropathy of childhood (OMIM:208230)
- RAB33B (RAB33B, member RAS oncogene family): Smith-McCort dysplasia 2 (OMIM:615222, 4/4)

Further genes annotated to more specific terms (4):
COL2A1 HOXD13 KAT6A MATN3

Phenotype: Enlarged interphalangeal joints
Identifier: HP:0006247
Synonyms: Enlarged hinge joints
Parent terms: is a Enlarged joints; is a Abnormal phalangeal joint morphology of the hand
Child terms with annotated genes: Enlarged proximal interphalangeal joints (2); Heberden node (2)
